# Abnormal Kidney Physiology MP:0002136

Organism: Mus musculus
Source: Enrichr library MGI Mammalian Phenotype Level 4 2024
Set type: genes associated with a phenotype
Resource: http://www.informatics.jax.org/

Genes (59):
Abcc2, Abcg2, Agtr1a, Aqp2, Aqp7, Arid5b, Avpr2, Bdkrb2, Bloc1s6, Bsnd, Cd2ap, Cldn17, Clic5, Col4a1, CYP2C23P, Dmp1, Drd5, Dtnbp1, Ercc1, Esr1, Fas, Galc, Gpr68, Grn, Hp,
Hpx, Hspa4l, Il4, Kctd1, Klhl2, Lamb2, Lgals3, Lgmn, Lin7c, Lrpap1, Map3k15, Mfge8, Mir204, Mir379, Mmut, Psap, Nek8, Nox4, Pde1a, Pdgfrb, Pex2, Rrm2b, Sgpl1, Slc12a1, Slc26a6,
Slc4a1, Slc4a8, Stat4, Sucnr1, Tfap2b, Tmem174, Tnfaip2, Vps33a, ZNF234
